Compound: PD225988
Species: Homo sapiens
Database: Probes & Drugs

Targets (4):
- FFP: biochemical pActivity 4.4
- KMT2A (lysine methyltransferase 2A): biochemical pActivity 5.0
- MEN1 (menin 1): biochemical pActivity 5.0
- TGR: biochemical pActivity 4.9
